GO term: PAN complex
Species: Saccharomyces cerevisiae S288C
Database: Gene Ontology annotations
Description: A complex that possesses poly(A)-specific ribonuclease activity; catalyzes the message-specific shortening of mRNA poly(A) tails. Contains at least two subunits, known as Pan2p and Pan3p in Saccharomyces.
Identifier: GO:0031251
Synonyms: poly(A) nuclease complex
Parent terms: is a exoribonuclease complex; part of cytoplasm
Aspect: cellular component
Evidence codes: IBA biological aspect of ancestor; IDA direct assay; IEA electronic annotation; IPI physical interaction

Genes annotated directly (2):
- PAN2 (poly(A)-specific ribonuclease): part of, IPI PMID:24880344; IDA PMID:8816488; IEA; IBA
- PAN3 (PAN-complex poly(A)-binding subunit PAN3): part of, IPI PMID:24880344; IDA PMID:8816488; IEA; IBA
